Organism: Homo sapiens
Source: Enrichr library Cancer Cell Line Encyclopedia
Set type: genes highly expressed in a cancer cell line relative to other lines
Resource: https://portals.broadinstitute.org/ccle/home

Genes (196):
TENM1, FOLH1, TACR3, NPAS3, FRRS1L, SHISA8, S100A1, MCF2, TMEM100, IQCC, LOC100129098, PMCHL2, PCK1, FNDC1, HR, ANAPC7, LOC100507218, BDP1, ROR2, NEK8, SLC30A3, DYDC1, LINC00261, PTGDS, LRRN2,
GUCY2D, LOC404266, LOC100129662, LOC100505903, NEXMIF, TCTN2, KCNIP4, HEATR4, CP, SPAG11B, SLC13A2, MEIS1, BRD8, EGFL6, NUDT10, MYL6B, CDH6, ST6GALNAC6, PNCK, RASGEF1B, WT1, ZNF784, WFDC11, LOC100506374, PNMT,
SPON1, UTRN, CNKSR2, RAPGEF3, SH3GL3, XRCC1, CFAP206, TCAP, LCN12, ECRG4, CELA3A, CSN2, CCN6, NDNF, NPTX2, PCDH19, FER1L5, CRLF1, SBSPON, FGF4, LINC00174, ONECUT2, RGS7BP, REC8, SYNE4,
ZDHHC15, XK, APOE, LIMS1, EMID1, DYDC2, TDH, CSPG5, SDF2, TCF24, TBXT, EFNB3, FBXL21P, JSRP1, HPN, GRB7, NPY5R, KCNU1, CRNN, TMEM25, LOC255130, LCN10, GPR173, ITGA8, ALKAL2,
CA6, FGD5, TMOD1, IKZF4, STARD3, CILP2, MFHAS1, BARX1, ARR3, EFHC2, HTN3, STX1B, LOC100128139, EMX2OS, ADCY5, SEMA5B, ORMDL3, NPFFR1, ART5, LINGO1, IL1R1, TRO, FLVCR2, PAX8, RMST,
FLT4, FAM181A, FLG, LOC285326, CFAP43, EDA, TEKT2, WT1-AS, VPS29, PDIA5, FILIP1, FAIM2, MGC45800, ECEL1, CALCRL, SOX17, EDARADD, ZBBX, CDH18, REEP2, FNDC11, FOXG1, ZC3H10, KRT23, CHST1,
SUCNR1, NAP1L3, PLEKHH2, EYA4, USP51, PLXNB1, TRBV10-2, LOC100129917, TMEM221, PAF1, PDGFRL, RIMS4, NDP, BBOX1, HLA-F-AS1, PRR32, LINC01551, SPMIP5, LEFTY2, LYPD1, LOC100507094, RND2, CYP21A2, FLJ13224, POLR2I,
SAMD15, PTPN4, SCGB2A1, TSR2, GPR171, SWI5, CILP, KLHL14, EMX2, NME5, KCNJ12, CASQ1, FHIP2B, KCNK15, GPR83, FOXL2, ATP1A2, LINC01555, GALR2, SLC51A, BCAM

Gene list: MFE280 ENDOMETRIUM
